Phenotype: embryonic retina morphogenesis in camera-type eye
Species: Danio rerio
Database: ZFIN single-gene phenotypes, by affected structure or process
Description: The process in which the anatomical structure of the retina is generated and organized in a camera-type eye during the embryonic life stage.
Identifier: GO:0060059
Parent terms: is a embryonic morphogenesis; part of retina morphogenesis in camera-type eye
Aspect: biological process

Genes whose perturbation gives this phenotype (18):
- foxg1a (forkhead box G1a): (decreased process quality) WT + MO1-foxg1a ZDB-PUB-091023-37
- pde6c (phosphodiesterase 6C, cGMP-specific, cone, alpha prime): (disrupted) pde6c<w59/w59>; q16aTg; q16bTg ZDB-PUB-130211-16
- fgf8a (fibroblast growth factor 8a): (decreased process quality) fgf8a<ti282a/ti282a> ZDB-PUB-091023-37
- epb41l5 (erythrocyte membrane protein band 4.1 like 5): (process quality) epb41l5<b781/b781> ZDB-PUB-080209-7
- mych (myelocytomatosis oncogene homolog): (disrupted) AB + MO1-mych ZDB-PUB-080501-11
- six7 (SIX homeobox 7): (disrupted) q16aTg; q16bTg + MO1-six7 ZDB-PUB-130211-16
- pals1a (protein associated with LIN7 1, MAGUK p55 family member a): (process quality) pals1a<m520/m520> ZDB-PUB-081218-19
- atp6v0e1 (ATPase H+ transporting V0 subunit e1): (decreased process quality) atp6v0e1<ucd6/ucd6> ZDB-PUB-170914-3
- zic1 (zic family member 1 (odd-paired homolog, Drosophila)): (process quality) WT + MO4-zic1 ZDB-PUB-090622-3
- rerea (arginine-glutamic acid dipeptide (RE) repeats a): (disrupted) rerea<tb210/tb210> ZDB-PUB-070629-17
- eys (EGF-like photoreceptor maintenance factor): (decreased process quality) eys<rmc101/rmc101> (TL) ZDB-PUB-180728-4
- smad5 (SMAD family member 5): (disrupted) AB + MO3-smad5 ZDB-PUB-100910-18
- id2a (inhibitor of DNA binding 2a): (delayed) WT + MO1-id2a ZDB-PUB-101018-26
- egr1 (early growth response 1): (decreased process quality) AB + MO6-egr1 ZDB-PUB-130222-28
- dync1h1 (dynein, cytoplasmic 1, heavy chain 1): (process quality) dync1h1<mw20/mw20> ZDB-PUB-100427-11; (process quality) WT + MO1-dync1h1 ZDB-PUB-100427-11; (process quality) dync1h1<mw20/mw20>; fl1Tg ZDB-PUB-100427-11
- atp6v0ca (ATPase H+ transporting V0 subunit ca): (disrupted) atp6v0ca<hi1207Tg/hi1207Tg> ZDB-PUB-080327-8
- meis1b (Meis homeobox 1 b): (disrupted) AB + MO1-meis1b ZDB-PUB-100910-18
- lmo2 (LIM domain only 2 (rhombotin-like 1)): (decreased process quality) lmo2<vu270/vu270> (AB) ZDB-PUB-120724-24; (delayed) lmo2<vu270/vu270>; s896Tg; vu157Tg; vu271Tg ZDB-PUB-120724-24; (decreased process quality) lmo2<vu270/vu270>; s843Tg ZDB-PUB-120724-24
